Organism: Macaca mulatta
Source: Gene Ontology annotations
Aspect: biological process
Evidence codes: IEA electronic annotation

Genes annotated directly (2):
- C4BPB (complement component 4 binding protein beta): involved in, IEA
- SLC22A5 (solute carrier family 22 member 5): involved in, IEA

GO term: response to symbiotic bacterium
Any process that results in a change in state or activity of a cell or an organism (in terms of movement, secretion, enzyme production, gene expression, etc.) as a result of a stimulus from a symbiotic bacterium, a bacterium living in close physical association with another organism.
Identifier: GO:0009609
Synonyms: response to symbiotic bacteria
Parent terms: is a response to symbiont; is a response to bacterium
